Organism: Homo sapiens
Source: Harmonizome dataset CTD Gene-Chemical Interactions
Set type: chemical
Association: gene-chemical associations by manual literature curation
Measurement: association by literature curation

Genes (8):
KRT16, BECN1, KRT17, IVL, VDR, MAPK8, KRT10, FLG

Gene list: calcipotriene
Link: http://ctdbase.org/detail.go?type=chem&acc=C055085
